Set: Malignant neoplasm of female breast
Species: Homo sapiens
Database: Enrichr library DisGeNET
Set type: genes associated with a disease
Resource: https://www.disgenet.org

Genes (50):
- ABCC11 (ATP binding cassette subfamily C member 11)
- ADH1B (alcohol dehydrogenase 1B (class I), beta polypeptide)
- ALDH2 (aldehyde dehydrogenase 2 family member)
- AR (androgen receptor)
- ATM (ATM serine/threonine kinase)
- BCL2 (BCL2 apoptosis regulator)
- BCL2L11 (BCL2 like 11)
- BRCA1 (BRCA1 DNA repair associated)
- BRCA2 (BRCA2 DNA repair associated)
- CCND1 (cyclin D1)
- CDKN1B (cyclin dependent kinase inhibitor 1B)
- CDKN2A (cyclin dependent kinase inhibitor 2A)
- CHEK2 (checkpoint kinase 2)
- COMT (catechol-O-methyltransferase)
- COX11 (cytochrome c oxidase copper chaperone COX11)
- CXCR4 (C-X-C motif chemokine receptor 4)
- CYP17A1 (cytochrome P450 family 17 subfamily A member 1)
- CYP19A1 (cytochrome P450 family 19 subfamily A member 1)
- CYP1A1 (cytochrome P450 family 1 subfamily A member 1)
- CYP1B1 (cytochrome P450 family 1 subfamily B member 1)
- EGFR (epidermal growth factor receptor)
- ERBB2 (erb-b2 receptor tyrosine kinase 2)
- ESR1 (estrogen receptor 1)
- ESYT1 (extended synaptotagmin 1)
- FGFR2 (fibroblast growth factor receptor 2)
- HFE (homeostatic iron regulator)
- KLK3 (kallikrein related peptidase 3)
- LASP1 (LIM and SH3 protein 1)
- LMNA (lamin A/C)
- MYC (MYC proto-oncogene, bHLH transcription factor)
- NAT2 (N-acetyltransferase 2)
- NR1I2 (nuclear receptor subfamily 1 group I member 2)
- PALB2 (partner and localizer of BRCA2)
- PAX5 (paired box 5)
- PAX6 (paired box 6)
- PCNA (proliferating cell nuclear antigen)
- PGR (progesterone receptor)
- PIK3CA (phosphatidylinositol-4,5-bisphosphate 3-kinase catalytic subunit alpha)
- PPM1D (protein phosphatase, Mg2+/Mn2+ dependent 1D)
- PPP1R2C (PPP1R2 family member C)
- PTEN (phosphatase and tensin homolog)
- RASSF1 (Ras association domain family member 1)
- RPA2 (replication protein A2)
- SLC2A1 (solute carrier family 2 member 1)
- TGFB1 (transforming growth factor beta 1)
- TOX3 (TOX high mobility group box family member 3)
- TP53 (tumor protein p53)
- TSC1 (TSC complex subunit 1)
- VDR (vitamin D receptor)
- ZNF217 (zinc finger protein 217)
